Disease: congenital muscular dystrophy-dystroglycanopathy type A14
Species: Rattus norvegicus
Database: Rat Genome Database disease ontology annotations
Description: A congenital muscular dystrophy-dystroglycanopathy type A that has material basis in homozygous or compound heterozygous mutation in in GMPPB on 3p21.31.
Identifier: DOID:0111233
Synonyms: congenital muscular dystrophy-dystroglycanopathy A14; congenital muscular dystrophy-dystroglycanopathy with brain and eye anomalies type A14; MDDGA14; muscular dystrophy-dystroglycanopathy (congenital with brain and eye anomalies), Type A, 14; Walker-Warburg syndrome or muscle-eye-brain disease, GMPPB-related
Parent terms: is a congenital muscular dystrophy-dystroglycanopathy type A
Evidence codes: ISO sequence orthology

Genes annotated directly (1):
- Gmppb (GDP-mannose pyrophosphorylase B): ISO from OMIM; ISO from ClinVar PMID:16199547
